Disease: Mask-like facies
Species: Homo sapiens
Database: DisGeNET, all sources
UMLS: C0424448
Class: Finding

Score 0.1 to 0.3 (64):
ACTA1, ADH1C, ATP6V1A, ATP7A, DCTN1, DMPK, FKTN, FMR1, FRG1, GBA1, GLUD2, HSPG2, ITPR1, KCNJ6, MAPT, MRE11, MT-CO1, MT-CO2, MT-CO3, MTM1, MT-ND1, MT-ND4, MT-ND5, MT-ND6, MT-TF,
MT-TH, MT-TL1, MT-TQ, MT-TS1, MT-TS2, MT-TW, MYH3, NR4A2, PAX6, PDGFB, PDGFRB, POLG, PRNP, RAP1A, RAP1B, REV3L, ATXN2, ATXN8OS, SLC6A8, SLC20A2, TBP, TH, TK2, UBE3A, KDM6A,
WRN, KMT2D, PABPN1, SNCAIP, ATP6AP2, TRIM32, PLXND1, SMCHD1, ATP13A2, PIEZO2, FA2H, UBA5, PANK2, DUX4
